Organism: Homo sapiens
Source: Enrichr library Jensen TISSUES
Set type: genes or proteins expressed in a tissue or cell type
Resource: http://tissues.jensenlab.org/

Genes (9):
AQP1, CD44, CHI3L2, CILP, GDF5, HSPA5, SLC2A3, SLC2A9, SYVN1

Set: Articular_cartilage
